microRNA set: glycine-gated chloride ion channel activity (GO:0022852)
Species: Mus musculus
Database: miEAA, GO Annotations indirect mature

microRNAs (9):
mmu-miR-669f-3p, mmu-miR-376c-3p, mmu-miR-466n-3p, mmu-miR-669m-3p, mmu-miR-297b-3p, mmu-miR-467g, mmu-miR-466d-3p, mmu-miR-466a-3p, mmu-miR-466e-3p
